Disease: anaplastic thyroid carcinoma
Species: Danio rerio
Database: Alliance of Genome Resources disease annotations
Description: A thyroid gland carcinoma that is composed of undifferentiated cells.
Identifier: DOID:0080522
Synonyms: anaplastic thyroid cancer; anaplastic thyroid cancers; anaplastic thyroid carcinomas; thyroid gland anaplastic carcinoma; thyroid gland undifferentiated (anaplastic) carcinoma
Parent terms: is a thyroid gland carcinoma
Evidence codes: IEA electronic annotation

Associated genes (4):
- cbx7a (chromobox 7a): marker via orthology, IEA based on CBX7 (Hsa)
- cbx7b (chromobox 7b): marker via orthology, IEA based on CBX7 (Hsa)
- dre-mir-21-1 (microRNA 21-1): marker via orthology, IEA based on MIR21 (Hsa)
- dre-mir-21-2 (microRNA 21-2): marker via orthology, IEA based on MIR21 (Hsa)
